Organism: Escherichia coli K-12
Source: Gene Ontology annotations
Aspect: molecular function
Evidence codes: IBA biological aspect of ancestor; IDA direct assay; IEA electronic annotation

Genes annotated directly (3):
- ansA (L-asparaginase 1): enables, IDA PMID:17451745; IEA; IBA
- ansB (L-asparaginase 2): enables, IDA PMID:1821783; IEA; IBA
- iaaA (isoaspartyl dipeptidase proenzyme): enables, IDA PMID:11988085; IDA PMID:15265041; IBA

GO term: asparaginase activity
Catalysis of the reaction: L-asparagine + H2O = L-aspartate + NH4+.
Identifier: GO:0004067
Parent terms: is a amidase activity
